Organism: Danio rerio
Source: FishEnrichr library GO Biological Process GeneRIF
Set type: genes linked to the term through PubMed papers that mention both

Genes (15):
mapk1 vsx1 snai1a apela aplnrb ndr2 aplnra cxcr4a quob csrp1a cap1 ndr1 mapk3 med24 snai1b

Set: mesendoderm migration (GO:0090133)
